Gene set: rats-sprague-dawley
Species: Homo sapiens
Database: Harmonizome dataset Phosphosite Textmining Biological Term Annotations
Set type: biological term
Association: protein-biological term associations by occurrence of biological term in abstracts of publications describing phosphosite on protein
Measurement: association by text-mining

Genes (330):
A1CF, AANAT, ABCC9, ABI1, ABL1, ACACA, ACACB, ACLY, ADAM17, ADD1, ADRB2, AGTR1, AKT1, ALOX5, APP, AQP2, ARFIP2, ARHGEF7, ARPP19, ASIC1, ATP1A1, BAD, BAX, BCAR1, BCKDHA,
BRSK1, CABS1, CACNA1B, CACNA1C, CACNB2, CACNG2, CALD1, CALM1, CAMK1, CAMK2A, CAMK2B, CAMK2D, CAMK4, CARHSP1, CAV1, CCKAR, CDK1, CDK2, CDK5, CDKN1B, CEBPB, CHRNA7, CHUK, CNGA1, CNP,
CORO1B, CPEB1, CPLX2, CPT1A, CREB1, CREBBP, CRK, CRTC2, CRYAA, CRYAB, CTNNB1, CTNND2, CUL5, DCC, DCX, DLG2, DLG4, DNM1, DPYSL2, EGFR, EIF2B5, EIF2S1, EIF4EBP1, EIF4G1, EIF4G3,
EP300, ERBB2, ERBB4, ESR1, FADD, FOSB, FOXO1, FOXO3, FSCN1, FXYD1, FYN, GAB1, GABBR2, GABRB1, GABRB3, GABRG2, GAP43, GATA4, GIT1, GJA1, GNA11, GNAI2, GPAM, GRB14, GRIA1,
GRIA2, GRIA3, GRIN1, GRIN2A, GRIN2B, GRIN2C, GRIP1, GRM5, GRM7, GSK3A, GSK3B, GUCY1A1, GYS1, H1-6, H2BC1, H2BC27P, H3-3B, HCN2, HDAC2, HDAC4, HES1, HSF1, HSPB1, HSPB6, HTT,
ID2, IGF2BP1, IKBKB, INSR, IRS1, ITGB1, ITPKA, JAK2, JUN, KCNA3, KCNA4, KCNB1, KCNC1, KCND2, KCNE3, KCNJ1, KCNJ11, KCNJ8, KCNK2, KIF13B, KLF4, KRT8, L1CAM, LEPR, LIPE,
MAFA, MAOA, MAP2K4, MAP3K11, MAP3K5, MAP3K7, MAP4, MAPK1, MAPK10, MAPK14, MAPK3, MAPK7, MAPK8, MAPK9, MAPT, MARCKS, MARCKSL1, MAX, MDM2, MEF2A, MGMT, MIP, MLXIPL, MPZ, MSN,
MTOR, MYBPC3, MYL12B, MYL2, MYL9, MYOCD, NES, NEUROD1, NFAT5, NFKB2, NFKBIA, NOS1, NOS3, NPHS1, NR1H3, NR3C1, NTRK1, NTRK2, OCLN, OLIG1, OPRD1, OSBP, OXSR1, PAK1, PAK2,
PDE10A, PDE3B, PDGFRB, PDIA6, PDPK1, PDX1, PEA15, PHACTR3, PIK3R1, PLCB3, PLN, PODXL, PPARA, PPARGC1A, PPP1CA, PPP1R12A, PPP1R12B, PPP1R14A, PPP1R14B, PPP1R1A, PPP1R1B, PPP1R2, PPP1R9A, PPP1R9B, PPP2CA,
PPP3CA, PRDX6, PRKAA1, PRKAA2, PRKAB1, PRKAB2, PRKCA, PRKCB, PRKCD, PRKCE, PRKCG, PRKCI, PRKCQ, PRKCZ, PRKD1, PRKG1, PRKRA, PRL, PSMC5, PTEN, PTK2, PTK2B, PTPN11, PTPN5, PXN,
RAC1, RAF1, RARA, RB1, RCAN1, RELA, REM1, RET, RHO, RPH3A, RPS3, RPS6, RPS6KA3, RPS6KA5, RPS6KB1, RRAS, RRN3, RYR2, SCN10A, SCN8A, SEC14L2, SGK1, SHANK3, SHC1, SIPA1L1,
SLC12A3, SLC14A2, SLC4A3, SLC6A2, SLC6A3, SLC6A4, SLC9A1, SLC9A3, SLN, SMAD3, SMURF1, SNAPIN, SNCA, SNTA1, SORBS3, SP1, SPTAN1, SRC, SREBF1, SRI, SRR, STAR, STAT1, STAT3, STAT5A,
STAT5B, STK39, STK4, STMN2, STMN3, SYN1, SYN2, SYN3, SYNGAP1, SYP, TAGLN, TCF3, TH, TIAM1, TNNI3, TP53, TPM1, TRHR, TRPC6, TRPV1, TRPV4, TSC2, VASP, VCP, WASF2,
WNK4, WWOX, YWHAB, YWHAH, YWHAZ
